Gene list: Microtubule-based Transport (GO:0099111)
Species: Homo sapiens
Database: Enrichr library GO Biological Process 2026
Set type: genes annotated to a Gene Ontology biological process
Resource: http://www.geneontology.org/

Genes (15):
- ADCY10 (adenylate cyclase 10)
- CABYR (calcium binding tyrosine phosphorylation regulated)
- CCDC40 (coiled-coil domain 40 molecular ruler complex subunit)
- DNAAF11 (dynein axonemal assembly factor 11)
- DNAAF19 (dynein axonemal assembly factor 19)
- DNAAF2 (dynein axonemal assembly factor 2)
- DNAAF4 (dynein axonemal assembly factor 4)
- DYNC1I1 (dynein cytoplasmic 1 intermediate chain 1)
- DYNC1I2 (dynein cytoplasmic 1 intermediate chain 2)
- GJA1 (gap junction protein alpha 1)
- KIFBP (kinesin family binding protein)
- ROPN1L (rhophilin associated tail protein 1 like)
- SPA17 (sperm autoantigenic protein 17)
- SPAG17 (sperm associated antigen 17)
- SPEF2 (sperm flagellar and cilia associated 2)
